GO term: glutaminyl-tRNAGln biosynthesis via transamidation
Species: Xenopus tropicalis
Database: Gene Ontology annotations
Description: A tRNA aminoacylation process in which glutaminyl-tRNAGln is formed by a tRNA-dependent two-step pathway. In the first step a non-discriminating glutamyl-tRNAGlx synthetase generates the misacylated L-glutamyl-tRNAGln species, and in the second step it is amidated to the correctly charged L-glutaminyl-tRNAGln by a glutamyl-tRNAGln amidotransferase.
Identifier: GO:0070681
Parent terms: is a tRNA aminoacylation
Aspect: biological process
Evidence codes: IBA biological aspect of ancestor; IEA electronic annotation

Genes annotated directly (3):
- gatb (glutamyl-tRNA(Gln) amidotransferase, subunit B): acts upstream of or within, IEA | involved in, IBA
- qrsl1 (QRSL1, glutaminyl-tRNA amidotransferase subunit A): acts upstream of or within, IEA
- gatc (glutamyl-tRNA(Gln) amidotransferase, subunit C): acts upstream of or within, IEA | involved in, IBA
